GO term: dehydroascorbic acid transport
Species: Sus scrofa
Database: Gene Ontology annotations
Description: The directed movement of dehydroascorbate into, out of or within a cell, or between cells, by means of some agent such as a transporter or pore. Dehydroascorbate, 5-(1,2-dihydroxyethyl)furan-2,3,4(5H)-trione, is an oxidized form of vitamin C.
Identifier: GO:0070837
Synonyms: dehydroascorbate transport
Parent terms: is a vitamin transport
Aspect: biological process
Evidence codes: IBA biological aspect of ancestor; IEA electronic annotation

Genes annotated directly (6):
- SLC2A1 (solute carrier family 2 member 1): involved in, IBA; IEA
- SLC2A8 (solute carrier family 2 member 8): involved in, IEA
- SLC2A2 (solute carrier family 2 member 2): involved in, IBA; IEA
- SLC2A3 (solute carrier family 2 member 3): involved in, IEA; IBA
- SLC23A1 (solute carrier family 23 member 1): involved in, IEA
- SLC2A10 (solute carrier family 2 member 10): involved in, IEA

Genes annotated directly: involved in, IBA (5):
SLC2A9, SLC2A5, SLC2A11, SLC2A7, SLC2A4
